Organism: Saccharomyces cerevisiae S288C
Source: Alliance of Genome Resources disease annotations
Evidence codes: IEA electronic annotation; ISS sequence or structural similarity

Associated genes (2):
- COF1 (cofilin): implicated via orthology, IEA based on CFL2 (Hsa), tsr (Dme)
- ERS1 (cystinosin-like protein ERS1): implicated, ISS based on CFL2 (Hsa) PMID:25860149

Disease: nemaline myopathy 7
A nemaline myopathy characterized by very early onset of hypotonia and delayed motor development that has material basis in homozygous mutation in the CFL2 gene on chromosome 14q13.
Identifier: DOID:0110934
Synonyms: NEM7; nemaline myopathy 7, autosomal recessive
Parent terms: is a autosomal recessive disease; is a nemaline myopathy
